MBD3 (methyl-CpG binding domain protein 3)
Homo sapiens, ChEA3 tissue library, fibroblast

Content: genes co-expressed with the factor in samples of this tissue

Co-expressed genes (300):
TPRN, CENPB, RAB1B, NELFB, UBE2M, BTBD2, RABL6, CSNK1G2, FZR1, GNA11, SLC2A4RG, DAPK3, PPP1R12C, DNAJB2, RPS6KA4, CAPN15, SYMPK, LRFN4, ZNF598, SCRIB, EPN1, GNB2, SCAF1, GIPC1, STK11,
GRK2, USF2, KLF16, ATAD3A, DGKZ, TMEM250, INTS1, DVL1, SYDE1, MAP7D1, ABHD17A, CEP170B, ERF, UBXN6, TAOK2, IRAK1, SLC66A2, PPP6R1, RAB11FIP3, U2AF2, UPF1, LMF2, SLC4A2, REXO1, TLE5,
TMEM259, ARHGDIA, INO80B, PTMS, AP2A1, ARFGAP1, AKT1, AMMECR1L, SAMD1, TELO2, SENP3, TMEM273, PIEZO1, SART1, TBC1D10B, WIZ, TAF1, UBTF, MAP2K2, TRAF7, RPS4XP3, ANAPC2, ZNF536, DNM2, CACTIN,
SNRNP70, PFKL, PPP1R9B, ZNF205, LLGL1, HOMER3, HNRNPUL1, MLLT1, RAB35, TSC22D4, APH1A, LEMD2, RASD2, ZDHHC8, AP000357.4, PTPA, ZNF653, MAPKAPK2, ATXN7L3, ZNF787, MUC5B, CAVIN1, FBXW5, MYO1C, TYK2,
BTBD6, ZNF865, BCAR1, MYO9B, PKN1, ANKFN1, LIMK1, NIBAN2, CABLES2, SCYL1, PHRF1, PRKCSH, CTB-50L17.10, TBC1D9B, GTF2F1, RANGAP1, GTPBP6, FLNA, CIC, FSCN1, ARHGEF1, SH3GLB2, EHBP1L1, OGFR, PLCB3,
CLUH, GNAI2, BAG6, ENGASE, INO80E, STRN4, ACTN4, MPRIP, CNTROB, MAZ, PPP6R2, LMNB2, SLC38A10, FBRS, ZNF777, TEKTIP1, ZNF358, BICD2, FKBP8, RTEL1-TNFRSF6B, MICALL1, KHSRP, EMILIN1, WDR82, CUEDC1,
H1-10, SUN2, RIC8A, CALCB, LONP1, MIB2, MGAT4B, KIF7, RRBP1, SBNO2, CTDSP1, TNRC18, PLEKHM2, CLCN7, TMEM240, ZNF512B, AKT2, INPPL1, SMARCD3, PCNX3, INF2, YKT6, MTA1, WDTC1, MEPCE,
NACC1, INTS3, PNPLA6, SH3GL1, PGAP6, HGS, NOP53, LZTR1, DNAJC5, SRRT, MOGS, STX5, TRIP6, FKBP10, HIRA, EVA1B, CARM1, DGKQ, GSK3A, ZC3H18, THOP1, HNRNPUL2, LRRC45, LZTS2, PRKACA,
CDC42EP1, AP2A2, ZC3H7B, AP3D1, VASN, FLII, DRAP1, KIFC3, INCENP, FURIN, SSBP4, GOLGA8G, SRC, KCTD17, ZNF282, PLA2G5, GAS2L1, FBXL19, EML3, CDC42BPB, PPP1R14B, PPP2R3B, DDX54, CEP131, ATG4A,
RNF40, TLN1, RFNG, NADK, RPL28, SH2B1, SLC39A7, SPECC1L, H2AX, ZBTB7B, SLC16A3, USP5, RING1, SMG5, CTDNEP1, EIF4G1, GPSM1, LRP3, NUCB1, MRC2, METRNL, DBN1, MGRN1, PRRC2A, EXOC7,
TMEM233, MGAT1, HDGF, LAMP1, MEX3D, B4GALT2, SF3A2, SPINDOC, CCAR2, NPLOC4, CPSF1, CD151, RXRA, C1orf159, EEF2, PKD1, KCNJ12, MINK1, SH3BP5L, SLC12A4, FAAP100, KIF1C, TUBGCP2, CIZ1, RP11-112J1.1,
ICMT, PTBP1, EVI5L, CTBP1, UBALD1, DGCR2, TNPO2, CORO1B, NEURL4, NUMA1, AXIN1, RAVER1, COL6A2, NDOR1, P4HB, RPTOR, GRK6, SORBS3, EHD1, SF1, DHX37, GDI1, PES1, SUPT6H, PIP5K1C
